Gene set: 16818663-Table3
Species: Homo sapiens
Database: Harmonizome dataset GeneSigDB Published Gene Signatures
Study: PMID:16818663
Link: http://genesigdb.org/genesigdb/signaturedetail.jsp?signatureId=16818663-Table3
Set type: PubMedID
Association: gene-PubMedID associations by PubMedID of publication reporting gene signature
Measurement: association by data aggregation

Genes (106):
BRAP, GRIN1, GBA3, SOX2, COL1A1, CRP, AGPAT3, PRDM10, RDX, C2CD2L, TMPRSS5, DST, GPR15, PPARA, NFRKB, TACSTD2, F2RL2, INHBB, DLG3, SERPINA1, SLC10A2, AFF2, ATP12A, PNLIPRP2, EPHB1,
CMKLR1, SRD5A2, CTAG1B, CIDEC, TNXB, BLZF1, SLC9A5, ADGRB3, TRPC4, MBP, NPPB, MYBPC3, TXNRD2, ZNF610, CDC42, MAS1, MTAP, BCAS3, CHAT, UGT2B28, GP6, ZZEF1, ASTN1, CDC14B, RASL11B,
MYO1B, HMHB1, GLIS1, ZP2, DARS1, CNR2, UMPS, TEX14, QTMAN, ATP5MC2, PNOC, TUBB4A, KIDINS220, RAMP3, IL9R, SEMA4F, ZBTB7A, APBB2, FBXW10B, THBS1, CASP2, SLC16A3, AJAP1, TGFA, MPRIP,
USP7, BAX, MZF1, ORM1, CDC25C, RET, TDRD1, ABCA1, CDH9, SLC29A1, GP2, PHEX, SERPINA7, TMCC2, MTMR3, KRTAP5-8, DCT, HSD11B1, MET, SOCS1, NR4A3, STC2, CADPS, KRT85, TRIM10,
ADCY2, NFATC4, IKZF1, GEMIN7, GTF2A1, EGR4
